Organism: Homo sapiens
Source: Enrichr library GWAS Catalog 2025
Set type: genes mapped to variants associated with a trait
Resource: https://www.ebi.ac.uk/gwas

Genes (71):
ARHGAP42 ACE COX5A TBX3 POC1B LMAN1L ADRB1 FBN1 HOXC4 PLEKHG1 KCNK3 FTO PCNX3 CABCOCO1 SIPA1 GUCY1A1 KAT5 CUX2 LSP1 ATP2B1 FURIN INSR AS3MT ZNF652 TNKS
PIK3CG KIAA2013 SH2B3 HECTD4 CCDC71L GRB14 RSPO3 ATXN2 MRPL23 NOS3 PINX1 ALDH2 GALNT18 PPP1R3B ZNF318 COMT MSRA PIK3C2A BRAP PLEKHA7 CACNB2 KCNJ11 ZNF831 CASZ1 NPR3
MOV10 NEK10 XKR6 SGK1 EVX1 GATA4 EBF1 EYS MECOM AGT FGF5 SOX6 NAA25 PRAG1 PHLDA1 RP1L1 SLC39A8 ARVCF SLC4A7 FES RPP25

Gene list: SYSTOLIC BP X ALCOHOL CONSUMPTION INTERACTION (2DF TEST)
